Organism: Rattus norvegicus
Source: Rat Genome Database disease ontology annotations
Evidence codes: ISO sequence orthology; ISS sequence or structural similarity

Genes annotated directly (2):
- Hexa (hexosaminidase subunit alpha): ISO from OMIM; ISO from ClinVar PMID:10083731; ISO from CTD PMID:11392526; 2 more
- Gm2a (ganglioside GM2 activator): ISO from ClinVar PMID:10364519

Disease: Tay-Sachs disease
A GM2 gangliosidosis that is characterized onset in infancy of developmental retardation, followed by paralysis, dementia and blindness, with death in the second or third year of life and has material basis in homozygous or compound heterozygous mutation in the alpha subunit of the hexosaminidase A gene (HEXA) on chromosome 15q23.
Identifier: DOID:3320
Synonyms: amaurotic familial idiocy; B variant GM2 gangliosidosis; deficiency disease hexosaminidase A; Gangliosidosis G(M2), Type I; Gangliosidosis, GM2, type I (B variant); GM2-GANGLIOSIDE ACCUMULATION
Parent terms: is a GM2 gangliosidosis
Child terms with annotated genes: GM2 gangliosidosis, AB variant (1); Gm2-Gangliosidosis, Variant B1 (1)
